Gene list: Actinomycosis
Species: Homo sapiens
Database: Enrichr library Rare Diseases GeneRIF ARCHS4 Predictions
Set type: genes associated with a disease
Resource: https://www.ncbi.nlm.nih.gov/gene/about-generif

Genes (200):
ADA2 ADAM8 ADGRE2 ADGRE5 AIF1 AKNA ALOX5 AOAH APBB1IP APOBR ARAP1 ARHGAP27 ARHGAP30 ARHGAP4 ARHGAP45 ARHGAP9 ARPC1B ARRB2 BCL3 C1QA C1QC C3AR1 C5AR1 CASP1 CCDC88B
CCR1 CD14 CD163 CD300LB CD37 CD4 CD48 CD53 CD68 CD74 CD86 CFP CLEC7A CMKLR1 CORO1A COTL1 CSF1R CSF2RB CSK CTSH CTSS CTSZ CYBA CYBB CYTH1
CYTH4 DOCK2 DOCK8 DOK3 DPEP2 EFHD2 EHBP1L1 ELF4 EMILIN2 EVI2B FCER1G FCGR2B FCGR2C FCGR3A FCGRT FERMT3 FGD2 FGR FMNL1 GMIP GNAI2 GPSM3 GRK2 GRN HCK
HCLS1 HK3 HLA-A HLA-B HLA-C HLA-DMA HLA-DMB HLA-DOA HLA-DPA1 HLA-DPB1 HLA-DQB1 HLA-DRA HLA-DRB1 HLA-DRB3 HLA-DRB4 HLA-E IFI30 IFNGR2 IGSF6 IL10RA IL17RA IL6R IRF5 IRF9 ITGAX
LAPTM5 LCP1 LCP2 LGALS9 LILRA6 LILRB1 LILRB2 LILRB3 LILRB4 LITAF LRRC25 LSP1 LYN MAN2B1 MGAT1 MOB3A MPEG1 MYD88 MYO1F MYO1G MYO9B NADK NCF1 NCF1B NCF1C
NCF2 NCF4 NCKAP1L NFAM1 NFKB2 NFKBIE NINJ1 NOD2 NPL OSCAR PARVG PIK3AP1 PIK3CD PIK3R5 PILRA PLCB2 PLEKHO1 PLEKHO2 PPM1M PPP1R18 PRKCD PSAP PSTPIP1 PTAFR PTK2B
PTPN6 PTPRE RAC2 RAPGEF1 RASSF5 RELB RELT RHOG RIN3 RPS6KA1 SAMHD1 SASH3 SECTM1 SELPLG SH3BP1 SHKBP1 SIGLEC9 SIPA1 SIRPA SLC15A3 SLC43A2 SMAP2 SPI1 SQOR STAT6
STX11 STXBP2 SYK TAP1 TBXAS1 TCIRG1 TFEB TGFB1 THEMIS2 TLR8 TMEM127 TNFRSF14 TNFRSF1B TNFSF13 TNIP1 TYK2 TYMP TYROBP UBA7 UNC93B1 VASP VAV1 VSIR WAS WIPF1
